GO term: protein C-terminal leucine carboxyl O-methyltransferase activity
Species: Macaca mulatta
Database: Gene Ontology annotations
Description: Catalysis of the reaction: S-adenosyl-L-methionine + [protein]-L-leucine = S-adenosyl-L-homocysteine + [protein]-L-leucine methyl ester. This modification occurs only at the oxygen atoms of the free alpha carboxyl group of a leucine residue at the C-terminus of the protein.
Identifier: GO:0018423
Synonyms: protein-leucine O-methyltransferase activity
Parent terms: is a protein C-terminal carboxyl O-methyltransferase activity; is a S-adenosylmethionine-dependent methyltransferase activity
Aspect: molecular function
Evidence codes: IBA biological aspect of ancestor; IEA electronic annotation

Genes annotated directly (1):
- LCMT1 (leucine carboxyl methyltransferase 1): enables, IEA; IBA
